LINC01619 (long independently transcribed non-coding RNA 1619)
Homo sapiens, LncTarD

Positively regulated targets (1):
- FOXO1 (forkhead box O1): Kidney disease, ceRNA(miR-27a), cell injury(+); PMID 29334763
